Structure: endolymphatic appendage mesenchyme
Species: Mus musculus
Database: Alliance of Genome Resources curated wild-type expression
Identifier: EMAPA:16995
Parent terms: is a inner ear mesenchyme; part of endolymphatic appendage
Aspect: anatomical structure

Genes expressed here (4):
- Kitl (kit ligand): (TS17, RNA in situ) PMID:7521281
- Rarg (retinoic acid receptor, gamma): (TS17, RNA in situ) PMID:12464434
- Tgfbr2 (transforming growth factor, beta receptor II): (TS17, RNA in situ) PMID:8541216
- Rarb (retinoic acid receptor, beta): (TS17, RNA in situ) PMID:12464434
